Organism: Dictyostelium discoideum
Source: Gene Ontology annotations
Aspect: biological process
Evidence codes: IBA biological aspect of ancestor; IEA electronic annotation

Genes annotated directly (5):
- DG1104 (DmX-like protein): involved in, IBA
- DDB_G0271358 (hypothetical protein): involved in, IEA; IBA
- DDB_G0290801 (hypothetical protein): involved in, IEA
- DDB_G0282483 (hypothetical protein): involved in, IEA; IBA
- DDB_G0274723 (hypothetical protein): involved in, IEA

GO term: vacuolar proton-transporting V-type ATPase complex assembly
The aggregation, arrangement and bonding together of a vacuolar proton-transporting V-type ATPase complex, proton-transporting two-sector ATPase complex that couples ATP hydrolysis to the transport of protons across the vacuolar membrane.
Identifier: GO:0070072
Parent terms: is a proton-transporting V-type ATPase complex assembly
